# ZNF805 (zinc finger protein 805)

Organism: Homo sapiens
Source: ChEA3 tissue library, urinary
Content: genes co-expressed with the factor in samples of this tissue

Co-expressed genes (300):
ZNF543, ZNF460, RNF169, RBM12B, KLHL11, ZNF845, MFAP3, ZNF525, NPM1P26, ZXDA, ZNF792, TAOK1, AGO2, ZNF417, ZNF699, STXBP5, ZNF573, ALG10, TULP4, AP004290.1, LMTK2, ZNF749, POMK, ARK2N, KRT18P31,
ZNF304, ZNF536, KLHL42, SMG1P6, ZNF484, TASOR2, BTBD3, RPL13AP25, RBM15, GAN, LRRC37A16P, ZNF28, ZNF772, ZNF790, AC011406.2, ALMS1, ZNF816, ZZZ3, CASP8AP2, HNRNPA1P50, URB2, CEP192, ZRANB1, ZNF761, ZNF550,
MTERF1, ZSCAN20, RP11-252A24.2, PPP1R26P1, RIC1, PCNX1, ZNF507, PALB2, ERCC6L2, HECA, WRN, CDC42SE1, RP11-705C15.2, MGA, ZNF267, NIN, CTB-20D2.1, MAP3K4, TBC1D2B, HEATR5A, TATDN1P1, BIRC6, SYDE2, RLIM, ZNF551,
ZNF75D, RP5-1021I20.4, TCAF1P1, ZNF518A, TAF1, ZNF45, ZNF81, GTF2IP12, NBPF1, ADNP2, PAICSP6, CSPG4P11, ZNF614, FEM1B, SLX4, RPS7P1, CTD-2375G15.1, KRT18P37, DICER1, AC006195.2, FOXK1, SKOR1, SCAND3, NPM1P14, AC002069.5,
LRRC37A17P, EXOC8, BMS1P2, PKD1P6, ZNF808, RP11-329J18.4, ZNF407, FCGR2A, NBPF17P, CSNK1A1, NBPF3, YY1, RBAK, GDAP2, PRELID3BP6, CSNK1G2P1, CTC-527H23.1, ASCC3, HNRNPCP6, SLC25A1P3, VCPIP1, ZNF41, BAG4, PGGT1B, MCM9,
RGPD8, BEND3P3, USP3, PARGP1, FKBP4P6, GAPDHP2, PARG, LINC00431, ZNF468, PKNOX2, GAPDHP61, LCOR, AC093698.1, CSNK1G1, RP5-1107A17.2, RNPS1P1, NUTM2B, INSM1, GPATCH2L, DYNC1H1, SAMD8, INTS6, ZNF256, DIAPH2, TRMT44,
SMCHD1, SMG1P2, TSSK2, ZNF221, EEF1A1P2, RNF217, ELOA, GBP1P1, PRR14L, ADIPOR1P2, TANGO6, ZNF337, RPS2P45, SOCS7, OR2C3, EIF2AK3, AQR, AC003006.7, ZNF322, ZNF529, NXT1P1, SMG1P1, LIMD1, FEM1AP2, AC009299.5,
DIDO1, CTD-2571E19.3, RP11-227D13.2, RP11-5N19.3, RLF, DCP2, ADAT1, ZNF718, TTBK2, XPO4, ZNF526, ZNF8-ERVK3-1, ESRRAP1, PBX2P1, ZFX, MKRN3, ZNF600, ADAM20, JRK, ZNF813, SPTY2D1, ZNF254, DNAJB5P1, PTEN, EIF4BP5,
CDK12, MCPH1, RP11-176H8.1, ZNF598, GOLGA3, ZNF451, ZBED4, CTD-3138B18.4, ATL3, ZBED6, MRPS30, BEND3, STARD5, RP11-458D21.5, CRYBG3, MLH3, ZSCAN32, AC006538.4, RP11-41L14.1, BICC1, AC037459.4, CTC-250P20.2, EIF4A1P7, SLC2A3P1, LINC01347,
RP11-438J1.1, UHRF2, ZNF564, RP11-160A9.3, ANKRD27, TUBB8P4, RP11-1023L17.1, ZFP30, AC083875.2, ERICH3, C3orf80, GJD2, PANK3, FAM90A14, RPL4P5, ZNF518B, ALG10B, ZNF646, TAS1R3, ZNF607, NTN3, RP3-337H4.6, RP11-395C17.1, GFOD1, TYRO3P,
FBXL13, PIKFYVE, EEF2K, CEP57L1P1, HELZ, HECTD1, ZNF324, ZNF586, SMG1P3, RBM20, DIP2B, ZNF107, KRT18P5, C3orf38, FSCN1P1, HMGN2P35, RPL7AP73, ZSCAN29, RP11-627K11.1, ABL2, RPSAP6, AP4E1, HNRNPA1P62, METTL8P1, ZNF12,
EDRF1, RP11-710M11.1, MED13L, RP4-620E11.4, ZNF800, DMXL2, CC2D2B, POLR1HASP, RP11-75A9.3, KCNJ4, UHRF2P1, LRRC8B, BNIP2, GCN1, FBXL4, CTD-2331H12.8, PHB1P11, SUGT1, ZNF133, ACACA, LONP2, RSU1P3, AC003002.6, SETMAR, PPP6R3
